# oxoglutarate dehydrogenase complex

Organism: Candida dubliniensis CD36
Source: Gene Ontology annotations
Aspect: cellular component
Evidence codes: IEA electronic annotation

A multi-enzyme complex that catalyzes the oxidative decarboxylation of alpha-ketoglutarate (also known as 2-oxoglutarate) to form succinyl-CoA. The complex comprises multiple copies of three enzymes referred to as E1, E2 and E3: oxoglutarate dehydrogenase (lipoamide) (E1), dihydrolipoamide S-succinyltransferase (E2) and dihydrolipoamide dehydrogenase (E3). Additional proteins may also be present.

Genes annotated directly (1):
- KGD2 (alpha-ketoglutarate dehydrogenase): part of, IEA

Identifier: GO:0045252
Synonyms: alpha-ketoglutarate dehydrogenase complex; dihydrolipoamide S-succinyltransferase complex; KGDHC
Parent terms: is a tricarboxylic acid cycle heteromeric enzyme complex; is a alpha-ketoacid dehydrogenase complex; is a transferase complex
